GO term: saccharopine dehydrogenase (NADP+, L-lysine-forming) activity
Species: Sus scrofa
Database: Gene Ontology annotations
Description: Catalysis of the reaction: L-saccharopine + H2O + NADP+ = 2-oxoglutarate + L-lysine + H+ + NADPH.
Identifier: GO:0047130
Parent terms: is a saccharopine dehydrogenase activity
Aspect: molecular function
Evidence codes: IEA electronic annotation

Genes annotated directly (1):
- AASS (aminoadipate-semialdehyde synthase): enables, IEA
